Organism: Homo sapiens
Source: Enrichr library UK Biobank GWAS v1
Set type: genes mapped to variants associated with a trait
Resource: https://www.ukbiobank.ac.uk/tag/gwas/

Genes (16):
- CCND1 (cyclin D1)
- ESR1 (estrogen receptor 1)
- FAF1 (Fas associated factor 1)
- FCGR1BP (Fc gamma receptor Ib, pseudogene)
- FGFR2 (fibroblast growth factor receptor 2)
- FTO (FTO alpha-ketoglutarate dependent dioxygenase)
- KLF4 (KLF transcription factor 4)
- MRPS30 (mitochondrial ribosomal protein S30)
- MRTFA (myocardin related transcription factor A)
- NEK10 (NIMA related kinase 10)
- NTN4 (netrin 4)
- ODAD2 (outer dynein arm docking complex subunit 2)
- POU5F1B (POU class 5 homeobox 1B)
- TOX3 (TOX high mobility group box family member 3)
- TTC28 (tetratricopeptide repeat domain 28)
- ZNF365 (zinc finger protein 365)

Gene list: Self-reported breast cancer 20001 1002
